# negative regulation of transcription by RNA polymerase I

Organism: Macaca mulatta
Source: Gene Ontology annotations
Aspect: biological process
Evidence codes: IEA electronic annotation

Any process that stops, prevents, or reduces the frequency, rate or extent of transcription mediated by RNA polymerase I.

Genes annotated directly: involved in, IEA (4):
FLNA, SMARCA5, MAF1, CREBBP

Further genes annotated to more specific terms (3):
MACROH2A1, MACROH2A2, NOP53

Identifier: GO:0016479
Synonyms: down regulation of transcription from RNA polymerase I promoter; down-regulation of transcription from RNA polymerase I promoter; downregulation of transcription from RNA polymerase I promoter; negative regulation of transcription from Pol I promoter; negative regulation of transcription from RNA polymerase I promoter
Parent terms: is a regulation of transcription by RNA polymerase I; is a negative regulation of DNA-templated transcription
Regulates: negatively regulates transcription by RNA polymerase I
Child terms with annotated genes: negative regulation of transcription of nucleolar large rRNA by RNA polymerase I (4)
